Organism: Danio rerio
Source: Gene Ontology annotations
Aspect: molecular function
Evidence codes: ISS sequence or structural similarity

Genes annotated directly (1):
- mfsd1 (major facilitator superfamily domain containing 1): enables, ISS (has input CHEBI:191202; has start location lysosomal lumen; has target end location cytosol)

GO term: dipeptide uniporter activity
Catalysis of the transport of a dipeptide across a membrane; transport is independent of the movement of any other molecular species.
Identifier: GO:0160178
Parent terms: is a uniporter activity; is a dipeptide transmembrane transporter activity
